Ras-GAP Regulation Signaling
Homo sapiens, Enrichr library Elsevier Pathway Collection

Set type: genes taking part in a curated pathway
Resource: http://www.transgene.ru/disease-pathways/

Genes (46):
IFNGR1, RAC1, NCK1, CASP3, CAV1, KDR, STAT3, DOK2, STAT1, VCP, CDC42, IFNG, RASAL1, CD200R1, RASA4, JAK2, RASA2, SOCS1, CASK, TNF, RASA1, SDC1, NF1, DDAH1, DOK1,
JAK1, RAP1A, RASAL2, VEGFA, IL1RAPL1, RASA3, TNFRSF1A, IRF1, DYNC1H1, CD200, SOCS3, APP, GNAO1, SPRED2, GNA12, ERBB2, BTK, SRC, SDC2, DPYSL3, SPRED1
